# phthalic acid

Organism: Homo sapiens
Source: DSigDB
Evidence: text mining of abstracts

Genes named with it (32):
- PPARG (peroxisome proliferator activated receptor gamma): PMID 22279657, 20123604, 20453712, 20453712, 24403546, 23347089
- TRAPPC9 (trafficking protein particle complex subunit 9): PMID 20875239, 24961851, 24467725, 24016262, 22205965, 22205965
- CYP2C8 (cytochrome P450 family 2 subfamily C member 8): PMID 23545481, 22186153, 20920559, 22986106, 20463053, 23195039
- CFB (complement factor B): PMID 23745398, 24027998, 21995786, 24422476, 24504631
- ESR1 (estrogen receptor 1): PMID 23220035, 22467034, 24811840, 24747933, 23195039, 21538406
- BCL2 (BCL2 apoptosis regulator): PMID 21029589, 22387354, 24201806, 24836450, 22155658, 23077170
- TNF (tumor necrosis factor): PMID 24161446, 22143055, 22002965, 24799162, 24370437, 20082445
- MPO (myeloperoxidase): PMID 21377254, 24535285, 23216639, 22894109, 24573460, 20397398
- OPTN (optineurin): PMID 22889877, 20453712, 22723514, 21370925, 21932059, 22527144
- ACIN1 (apoptotic chromatin condensation inducer 1): PMID 23371779, 24890649, 20358544, 22271644, 19945708
- CBL (Cbl proto-oncogene): PMID 20920559, 24180432, 24811840, 24496636, 21726938, 22449817
- EREG (epiregulin): PMID 20382090, 24811840, 22252765, 23347089, 22949852
- TYRP1 (tyrosinase related protein 1): PMID 22871016, 21854843, 21900077, 24791712, 22828881, 24945889
- IL4 (interleukin 4): PMID 22701742, 19840837, 21538406, 20686831, 20082445, 19885859
- IL6 (interleukin 6): PMID 22723514, 22527144, 19885859, 24845688, 22005928
- HSD17B4 (hydroxysteroid 17-beta dehydrogenase 4): PMID 22841106, 21439128, 23935441, 21075200, 23718122, 23536518
- RLF (RLF zinc finger): PMID 21752447, 22402212, 24388196, 21633115, 24844827, 23064086
- MYC (MYC proto-oncogene, bHLH transcription factor): PMID 20504828, 21832167, 24858230, 22321834, 22049059
- NLN (neurolysin): PMID 24709781, 24388279, 22739065, 23928369, 23419587, 23168567
- SLC7A1 (solute carrier family 7 member 1): PMID 22272015, 24239821, 24468924, 22936646, 24535285, 22155089
- SLC25A20 (solute carrier family 25 member 20): PMID 20152455, 22484601, 22484601, 21080510, 21318169, 21227907
- AKR1B1 (aldo-keto reductase family 1 member B): PMID 20487044, 24576492, 24658443, 20487045, 21664964, 22135086
- SLC22A3 (solute carrier family 22 member 3): PMID 21332505, 21868749, 22956148, 24658443, 22949295
- SLC52A2 (solute carrier family 52 member 2): PMID 23710174, 23347089, 21318169, 21227907, 20954081
- RIPK1 (receptor interacting serine/threonine kinase 1): PMID 21075200, 24043141, 21156202, 21075419, 23090363, 24028027
- MMP2 (matrix metallopeptidase 2): PMID 19828778, 19828778, 19828778, 21832167, 22321834, 22321834
- INS (insulin): PMID 23892333, 23958772, 23830939, 21182939, 21673306, 22248666
- CASP3 (caspase 3): PMID 22484159, 24010200, 24646702, 24384410, 21856391, 21856391
- SOD1 (superoxide dismutase 1): PMID 22076161, 20438828, 21740974, 22936646, 22155089, 23077170
- SHBG (sex hormone binding globulin): PMID 24583187, 22832070, 21597090, 20633195, 24025997, 24945889
- BBS9 (Bardet-Biedl syndrome 9): PMID 22995194, 22587575, 22733512, 23618960, 22451532, 22673809
- POLL (DNA polymerase lambda): PMID 21999102, 24326131, 21704685, 21701833, 21609750
